Transcription factor: mam (mastermind)
Species: Drosophila melanogaster
Database: TFLink, small- and large-scale evidence

Targets (30):
eIF4EHP, PlexB, CG32022, CHMP2B, myo, Asator, frc, CG10802, Nuak, CG18428-RA, CG1792, SrpRbeta, CIA30, CG6511, ey, mRpL23, Bdp1, HmgZ, CG11872-RA, RpS3A, CG32176, Tcs5, CG18428, moody, Hcf,
CG10804, PMCA, CG6565, Dpit47, CG11870-RC
